Organism: Homo sapiens
Source: ChEA3 tissue library, breast
Content: genes co-expressed with the factor in samples of this tissue

Co-expressed genes (300):
CHRNA9, DQX1, SLC5A8, HEPACAM2, RHOH, GPR26, NAIP, RORB, LGALS8, UNC5CL, ARMH4, ITGAM, RP11-568K15.1, TTC9B, OR10J2P, RP11-361F19.1, HNRNPDLP1, RFPL4AL1, OR2D2, GOLGA8A, BRD7P2, TRPM3, FEZF1, FAM186B, OR2V2,
DNAI1, RFPL4A, OR10J8P, RP11-6L6.2, SYT2, DUX4L4, NRXN1, RP11-358N4.3, RNF157, OBP2A, KLHL3, SCN7A, CCDC60, SST, RCVRN, KCNJ18, CFAP65, OR3A1, RP11-249L12.1, CTD-2533K21.3, RP11-40H19.1, OR2M7, BMS1P21, AP004289.2, RXFP3,
OR7E148P, UBQLN3, C2orf72, HSPD1P14, LHX5, RP11-611O2.2, SLCO3A1, ENO4, OR2AT2P, OR9M1P, OR2S2, GNGT2, PDE11A, OR2AM1P, OR7G15P, CCDC70, OR4C2P, SHPK, CACNA1I, RP11-432M8.1, SLC16A6P1, FAM27E3, RP11-548K12.12, OR5D3, ZNF514,
MIX23P2, MTND6P1, AC008173.1, OR52H2P, MIPEPP2, ATG3P1, RP11-703P11.1, PRSS58, RPA2P2, PIGPP2, OR4S2, RP11-265B8.5, OR4C50P, MT1JP, OR10AB1P, PGAM1P5, OR10J1, RP11-468N14.6, RP1-127L4.10, GAPDHP34, CIMIP7, RPS15AP7, RP11-494M8.1, AMELY, OR13C7,
ARHGEF2, C11orf42, MTCO2P6, RP11-235D19.4, RP11-308N19.5, RP11-30P21.2, OR7G3, RP11-147B8.1, SOX30, ABHD17AP4, SIGLEC7, RP11-632K21.3, FDPSP6, GPR6, OR4D2, TPM3P3, RP11-125H8.1, OR1L6, DUSP10, DNAJC19P9, MAP2K4P1, RTL1, CTD-2620I22.2, GRIN2A, AC006026.9,
IGLV8OR8-1, TRIM73, RP11-548K12.13, RP11-558F24.2, CAMKV, C16orf90, RPS23P1, AC108938.5, OR4D1, OR11H4, CCDC180, TSKS, PTTG2, RBM17P3, OR2T34, UVRAG, FSHB, OR52Z1, OR2F1, DUSP26, AP1B1P1, OR7C2, OR10J3, RBM22P12, RP11-384B12.2,
OR8T1P, ADRA1A, EEF1A1P32, R3HDM2P2, OR4D7P, RP11-735A19.2, KCTD8, OR1J1, RP11-747I9.1, RP11-452K12.6, RP11-21I4.2, KCNG2, COX6CP2, HNRNPCP3, NCOR1P3, USF2, RP11-560I19.2, NPM1P10, OR2T6, BTF3P11, HK2P1, DLG4, TAAR8, ATG7, RP1-142F18.2,
OR52N4, PITPNM2, CACYBPP1, HROB, RP11-368M16.10, VSX2, GJA8, RP11-456N14.6, SLC10A4, CDC14A, OR7A3P, SYT16, C22orf31, SIRPAP1, HECW1, ZNF528, ZNF736P9Y, TBC1D3G, CTD-2613O8.1, SHISAL2A, KDM4E, CYP26A1, VEZF1P1, RP11-134E15.2, PABPC1L2A,
GPR45, NBPF15, SIGLEC17P, ZSWIM9, FOXB2, MRPS11P1, CTD-2290P7.1, PRELID2, CTC-441N14.4, NPM1P17, RP11-178D12.2, ASIC5, CTD-2054N24.1, CNGA2, NDFIP1P1, IFITM5, CTD-2270N23.1, RP11-341A11.3, RPL7P34, GTF3AP1, CTNND2, RABEPKP1, SLC13A4, ZCCHC9, ADGRB3,
NYAP1, AC092573.2, RPSAP52, ILDR2, RP11-173G21.1, SALL4P1, SNAPC1, ZSWIM7, NAB2, KLF7P1, PGAM2, GGT7, BHLHE22, EEF1A1P33, RP11-306K13.1, RPSAP44, HMX3, SPRR2B, ZNF83, AC012497.2, NDUFS8, OR52K3P, CCL15, AC115115.4, SLFN13,
OR52U1P, WRAP53, RP11-834C11.7, MTCO1P6, MPP4, SERTM1, FEV, SPANXA1, SPANXA2, RP13-130D24.1, FGF5, RP11-69L16.5, GRIP2, ARMC12, HNRNPDLP3, NOS1, ICAM4, MLPH, PAPPA2, TULP1, C1QL4, SLC4A7, CH507-210P18.3, SSU72L6, RP11-407P18.1,
KCNMB2, TRMT9B, ACOD1, TGFB1, SAP18P2, ULBP3, ZDHHC14, KLF7, RP11-66N5.2, SCN5A, PRKACG, DMBT1L1, AL513523.1, AL513523.2, OR8C1P, SLC31A1P1, RP11-564P9.1, TRAV13-2, GRIK4, OR51D1, NTRK3, TMEM236, SULT4A1, CRYBA1, OR2BH1P

Transcription factor: PRDM9 (PR/SET domain 9)
